long-chain fatty acid [acyl-carrier-protein] ligase activity
Arabidopsis thaliana, Gene Ontology annotations

Catalysis of the reaction: a long-chain fatty acid + ATP + holo-[ACP] = a long-chain fatty acyl-[ACP] + AMP + diphosphate. A long-chain fatty acid has an aliphatic tail containing 13 to 22 carbons.

Identifier: GO:0008922
Synonyms: acyl-ACP synthetase activity; long-chain fatty acid-[acyl-carrier-protein] ligase activity; long-chain-fatty-acid-[acyl-carrier protein] ligase activity; long-chain-fatty-acid-[acyl-carrier-protein] ligase activity; long-chain-fatty-acid-ACP ligase activity
Parent terms: is a fatty acid ligase activity
Aspect: molecular function
Evidence codes: IEA electronic annotation; IMP mutant phenotype

Genes annotated directly (1):
- AAE15 (acyl-activating enzyme 15): enables, IMP PMID:16262711; IEA
